Organism: Arabidopsis thaliana
Source: Gene Ontology annotations
Aspect: biological process
Evidence codes: IMP mutant phenotype

Genes annotated directly (1):
- GLB1 (nitrogen regulatory P-II-like protein): acts upstream of or within, IMP PMID:21070409

Further genes annotated to more specific terms (20):
- ADAP (ARIA-interacting double AP2 domain protein)
- ASG2 (transducin family protein / WD-40 repeat family protein)
- AT3G04590 (AT hook motif DNA-binding family protein)
- AT3G56130 (biotin/lipoyl attachment domain-containing protein)
- AT4G19045 (Mob1/phocein family protein)
- AT5G05280 (RING/U-box superfamily protein)
- AT5G20440 (Mob1/phocein family protein)
- BIK1 (botrytis-induced kinase1)
- GRI (Stigma-specific Stig1 family protein)
- LEC1 (Histone superfamily protein)
- MOB1-like (Mob1/phocein family protein)
- MYB115 (myb domain protein 115)
- MYB118 (myb domain protein 118)
- MYB92 (myb domain protein 92)
- NRB4 (mediator of RNA polymerase II transcription subunit 15a-like protein)
- RFC3
- SAL1 (SAL1 phosphatase-like protein)
- SOB3 (Putative AT-hook DNA-binding family protein)
- TPC1 (two-pore channel 1)
- WRI4 (Integrase-type DNA-binding superfamily protein)

GO term: regulation of fatty acid biosynthetic process
Any process that modulates the frequency, rate or extent of the chemical reactions and pathways resulting in the formation of fatty acids, any of the aliphatic monocarboxylic acids that can be liberated by hydrolysis from naturally occurring fats and oils.
Identifier: GO:0042304
Synonyms: regulation of fatty acid anabolism; regulation of fatty acid biosynthesis; regulation of fatty acid formation; regulation of fatty acid synthesis
Parent terms: is a regulation of fatty acid metabolic process; is a regulation of lipid biosynthetic process
Regulates: regulates fatty acid biosynthetic process
Child terms with annotated genes: negative regulation of fatty acid biosynthetic process (4); positive regulation of fatty acid biosynthetic process (7); regulation of jasmonic acid biosynthetic process (8); regulation of unsaturated fatty acid biosynthetic process (3)
